Relations of Homo sapiens PRR20C in curated interaction databases, through Pathway Commons

PRR20C interacts with ABI2 (BioGRID) [PMID 32296183]; ANKHD1 (BioGRID) [PMID 32296183]; ARID3B (BioGRID) [PMID 33961781]; ARID5A (BioGRID) [PMID 32296183]; ATF2 (BIND) [PMID 15546613]; ATF7IP (BioGRID) [PMID 28514442, 33961781]; ATXN1 (IntAct/BioGRID) [PMID 25416956, 32296183]; BANP (BioGRID) [PMID 26871637, 32296183]; BCOR (BioGRID) [PMID 28514442]; BEND2 (BioGRID) [PMID 32296183]; BHLHE40 (BioGRID) [PMID 32296183]; BICRAL (BioGRID) [PMID 32296183]; C10orf55 (BioGRID) [PMID 32296183]; C1QBP (BioGRID) [PMID 28514442, 33961781]; C1orf94 (IntAct/BioGRID) [PMID 25416956, 32296183]; C3orf36 (BioGRID) [PMID 32296183]; CABP2 (BioGRID) [PMID 32296183]; CCNK (BioGRID) [PMID 32296183]; CDC37 (BioGRID) [PMID 32296183]; CEBPB (BIND) [PMID 16054042]; CEBPG (BIND) [PMID 16054042]; CELF4 (BioGRID) [PMID 32296183]; CREB1 (BioGRID) [PMID 28514442]; DAB1 (IntAct/BioGRID) [PMID 25416956]; DAZAP2 (IntAct/BioGRID) [PMID 25416956, 32296183].
PRR20C interacts with DMRT3 (BioGRID) [PMID 32296183]; DVL3 (BioGRID) [PMID 32296183]; E2F1 (BIND) [PMID 11799067]; E2F4 (BIND) [PMID 11799067, 15525513, 15782160]; EIF4ENIF1 (BioGRID) [PMID 32296183]; ESRP1 (BioGRID) [PMID 32296183]; FAM168A (IntAct/BioGRID) [PMID 25416956, 32296183]; FAM222B (BioGRID) [PMID 32296183]; FAM9A (BioGRID) [PMID 32296183]; FOXH1 (BioGRID) [PMID 32296183]; FOXP3 (IntAct/BioGRID) [PMID 25416956, 25910212, 29892012, 32296183]; GATA2 (IntAct/BioGRID) [PMID 25416956]; GLIS2 (BioGRID) [PMID 32296183]; GTF2A1 (BioGRID) [PMID 32296183]; GTF3C2 (BioGRID) [PMID 28514442, 33961781]; HIVEP1 (BioGRID) [PMID 32296183]; HLX (BioGRID) [PMID 32296183]; HYPK (BioGRID) [PMID 32296183]; JUN (BIND) [PMID 15546613]; KRTAP19-1 (BioGRID) [PMID 32296183]; KRTAP19-5 (BioGRID) [PMID 32296183]; LASP1 (BioGRID) [PMID 32296183]; LRIF1 (BioGRID) [PMID 28514442, 33961781]; MAGED1 (BioGRID) [PMID 32296183]; MBNL3 (BioGRID) [PMID 32296183].
PRR20C interacts with MYC (BIND) [PMID 15944709]; NAA38 (IntAct/BioGRID) [PMID 25416956]; NCK2 (IntAct/BioGRID) [PMID 25416956, 32296183]; NEDD9 (IntAct/BioGRID) [PMID 25416956]; NFYC (BioGRID) [PMID 28514442, 32296183, 33961781]; NOTCH3 (BioGRID) [PMID 32296183]; NRF1 (BIND) [PMID 15525513]; NSUN2 (BioGRID) [PMID 28514442]; NTAQ1 (BioGRID) [PMID 32296183]; OXER1 (BioGRID) [PMID 32296183]; PATZ1 (BioGRID) [PMID 32296183]; PCGF6 (BioGRID) [PMID 33961781]; PHF1 (BioGRID) [PMID 32296183]; PITX1 (IntAct/BioGRID) [PMID 24722188, 32296183]; POGZ (IntAct/BioGRID) [PMID 25416956, 32296183]; POLR2A (BIND) [PMID 15899964]; POU2F1 (BioGRID) [PMID 28514442, 32296183, 33961781]; POU6F2 (BioGRID) [PMID 32296183]; PRR20A (BioGRID) [PMID 32296183]; PRR20B (BioGRID) [PMID 32296183]; PRR20D (BioGRID) [PMID 32296183]; PRR20E (BioGRID) [PMID 32296183]; PRR34 (BioGRID) [PMID 32296183]; PRR35 (BioGRID) [PMID 32296183]; PTTG2 (BioGRID) [PMID 32296183].
PRR20C interacts with RBFOX1 (IntAct/BioGRID) [PMID 24722188]; RBL2 (BIND) [PMID 15525513]; RBM10 (BioGRID) [PMID 26871637]; RBM23 (BioGRID) [PMID 32296183]; RBM42 (BioGRID) [PMID 32296183]; RBPMS (IntAct/BioGRID) [PMID 25416956, 32296183]; RBPMS2 (BioGRID) [PMID 32296183]; RHOXF2 (BioGRID) [PMID 32296183]; RIPPLY1 (BioGRID) [PMID 32296183]; RNF4 (BioGRID) [PMID 32296183]; ROR2 (BioGRID) [PMID 25416956, 32296183]; SAMD11 (BioGRID) [PMID 28514442, 32296183, 33961781]; SELENOV (IntAct/BioGRID) [PMID 25416956]; SETD5 (BioGRID) [PMID 28514442, 33961781]; SH3RF1 (BioGRID) [PMID 32296183]; SIAH1 (IntAct/BioGRID) [PMID 25416956, 28514442, 32296183, 33961781]; SIAH2 (BioGRID) [PMID 28514442, 33961781]; SMAP1 (BioGRID) [PMID 32296183]; SNRPB (BioGRID) [PMID 32296183]; SNRPC (BioGRID) [PMID 32296183]; SOX5 (IntAct/BioGRID) [PMID 25416956]; SP4 (IntAct/BioGRID) [PMID 25416956, 32296183]; SRPK2 (BioGRID) [PMID 32296183]; TAF1 (BIND) [PMID 15899964]; TBX3 (BioGRID) [PMID 32296183].
PRR20C interacts with TBX6 (BioGRID) [PMID 32296183]; TCF7L2 (BioGRID) [PMID 32296183]; TFG (BioGRID) [PMID 32296183]; THAP1 (IntAct/BioGRID) [PMID 25416956, 32296183]; TIAL1 (BioGRID) [PMID 32296183]; TLX3 (BioGRID) [PMID 32296183]; TOLLIP (IntAct/BioGRID) [PMID 25416956, 32296183]; TPRX1 (BioGRID) [PMID 32296183]; TRIM35 (BioGRID) [PMID 32296183]; TRPM3 (BioGRID) [PMID 33961781]; VAC14 (IntAct/BioGRID) [PMID 25416956, 32296183]; VENTX (BioGRID) [PMID 32296183]; VEZF1 (BioGRID) [PMID 32296183]; VPS37C (BioGRID) [PMID 32296183]; YPEL3 (BioGRID) [PMID 32296183]; YY1AP1 (BioGRID) [PMID 28514442, 33961781]; ZBTB32 (BioGRID) [PMID 32296183]; ZC3H10 (IntAct/BioGRID) [PMID 25416956, 32296183]; ZCCHC14 (BioGRID) [PMID 32296183]; ZNF385C (BioGRID) [PMID 32296183]; ZNF488 (IntAct/BioGRID) [PMID 25416956]; ZNF593 (BioGRID) [PMID 28514442]; ZNF683 (BioGRID) [PMID 32296183].